# age related macular degeneration 2

Organism: Rattus norvegicus
Source: Alliance of Genome Resources disease annotations
Evidence codes: IEA electronic annotation

An age related macular degeneration conferred by variation in the ABCA4 gene on chromosome 1p22.

Associated genes (1):
- Abca4 (ATP binding cassette subfamily A member 4): implicated via orthology, IEA based on ABCA4 (Hsa)

Identifier: DOID:0110015
Synonyms: age related maculopathy 2; ARMD2
Parent terms: is a age related macular degeneration
